Organism: Xenopus tropicalis
Source: Alliance of Genome Resources disease annotations
Evidence codes: IEA electronic annotation

Associated genes (1):
- opa1: implicated via orthology, IEA based on OPA1 (Hsa); IEA based on MGM1 (Sce), OPA1 (Hsa)

Disease: dominant optic atrophy plus syndrome
A syndrome characterized by visual loss and sensorineural hearing loss with onset in childhood and associated with other symptoms including; progressive external ophthalmoplegia, muscle cramps, hyperreflexia, and ataxia that has material basis in heterozygous mutation in the OPA1 gene on chromosome 3q29.
Identifier: DOID:0111340
Synonyms: AUTOSOMAL DOMINANT OPTIC ATROPHY PLUS SYNDROME; DOA+; OPA1-RELATED OPTIC ATROPHY WITH OR WITHOUT EXTRAOCULAR FEATURES; optic atrophy 1 and deafness; optic atrophy plus syndrome; optic atrophy with or without deafness, ophthalmoplegia, myopathy, ataxia, and neuropathy
Parent terms: is a autosomal dominant disease; is a sensorineural hearing loss; is a syndrome; is a Hereditary Optic Atrophies
